Organism: Homo sapiens
Source: Enrichr library PFOCR Pathways 2023
Set type: genes read from a pathway figure of a published paper
Resource: https://pfocr.wikipathways.org/

Genes (9):
CD28, EGR2, EGR3, PDK1, PLCG1, RASGRP1, RHEB, TSC1, TSC2

Set: PMC3507479 F1
Study: PMC3507479
